Pbx1 (pre B cell leukemia homeobox 1)
Mus musculus, ChIP-Atlas target genes

Method: ChIP-seq peaks within 1 kb of the transcription start site, averaged over public experiments; at most 1,000 genes are listed

Genes ranked by mean peak score (1000):
Slc39a3, Fbh1, Ankrd16, Sharpin, Maf1, Flad1, Tom1, Zfp809, Rab5b, Abhd2, Dnm2, Mon1b, Sp2, Prdm9, Rplp0, Rab11b, Mphosph8, Nlk, Mrtfa, Slc68a2, Cdr2, Cenpa, Pan2, Atp5f1b, Ppp1r35,
Gm5165, Rragc, Zfp691, Ncoa2, Zfp33b, Rbm27, Sp3, Isoc2b, Srsf6, G3bp1, Slc25a25, Eri3, Mrpl37, Cyb5rl, Zfp994, Kmt5c, Diaph3, Actr2, Hnrnpc, Traf2, Pde6d, Cops7b, Tcerg1, Tmbim6, Aktip,
Rpl36al, Mgat2, Srgap2, Fam72a, Qtgal, Nfatc2ip, Hbp1, 6430571L13Rik, Stt3a, Drosha, 6030458C11Rik, Lrch4, Smdt1, Pabpn1, Zswim4, Nipal3, Bcl2l1, Kdm4b, Nr2c2, Tom1l2, Drc3, Gm7072, Spag7, Ip6k1, Cops3,
Nxt1, Zfp961, Slc46a3, Uvrag, Txndc16, Gpr137c, Gm6712, Dcaf7, Myh9, Eno1, Xpo1, Eif2ak3, Zfp120, Ngdn, Fkbp5, Hspa2, Gatad2a, Ankhd1, Cyth2, Gm51425, Gas2, Fancf, Prkaca, Osbp, Hnrnpl,
Epha7, Rfx1, Zswim1, Plin3, Per2, Osbpl2, Glcci1, Anp32a, Trim45, Nfe2l1, Sesn1, Trappc11, Rwdd4a, Rpn2, Mroh8, Ltn1, Maco1, Gm10778, Stk11, Swsap1, Gm10033, Incenp, Rpusd3, Slf2, Actr1a,
Dpp3, Top2b, Mrpl28, Sfpq, Lmtk2, Zdhhc13, Kdm6a, Gnaz, Dnajb5, Pknox1, Chlsn, Cic, Tpcn1, Drc10, Bbx, Spc24, Canx, Nf2, Cdk2ap2, Ppia, Ptbp1, Rab3a, Dctn4, Frmd5, Mlh1,
Epm2aip1, Jpt2, Cyp2u1, Map3k3, Ugp2, Zfp869, Kat6b, Copg2, Get4, Evi5l, Kif1b, Pms1, Ormdl1, Glo1, Foxo1, Zfp433, Gm32687, Hltf, Grb2, Psmb3, Pds5b, Cblb, Ddx39a, Acap2, Plcl1,
Dcaf15, Hip1, Me2, Scai, Fkbp14, Slc41a1, Gm12258, Tent5b, Otub2, Tars2, Hmgn5, Gbf1, Zfp960, Wbp1, Otulinl, Ppp2r5a, Aars1, Cntrl, Plag1, Gtpbp1, Ankzf1, H2aj, Orai3, Meak7, Mphosph9,
Mtrfr, Pxmp4, Zfp959, Spryd3, Leprot, Gm38396, Zfp958, Samd4b, Zfp687, Nr3c2, Pef1, Glce, Ralgps1, Gmfg, Trp53bp1, Sp1, Rab40c, Prc1, Mbip, Hspa5, Tbc1d10b, Mylpf, Opa3, Marchf3, Khsrp,
Ppm1b, Myh10, Pwwp2a, Gm14325, Itsn1, Cryzl1, Zfp97, Rgs9bp, Ankrd27, Zfp622, Tnrc6b, Pdpk1, Trim32, Hnrnpr, Ankrd54, Dcun1d4, Wbp11, BC049715, Dcaf4, Bcas3, Glrx5, Bacc1, Zc3h6, Zfp938, Msantd4,
Dnajc27, Actr1b, Dazap2, Gm14326, Cetn4, Bbs12, Hexim2, Slc25a19, Ift27, Elmo2, Gm14410, Zfp971, Pdp2, Kctd9, Cdca2, Rcor1, Zfp386, Cand1, Ppp3ca, Arl4a, Rnf5, Kdm4a, Ppm1k, Rrbp1, Ruvbl2,
Gys1, Appl1, Isca1, Zswim3, Ensa, Acot8, Prpf40a, Arl6ip6, Pitx2, Dynlrb1, Acyp1, Ogdh, Fryl, Zfp68, Cnot3, Zfp931, Med30, Zbtb7b, Zfp143, Zfp119a, Cep152, Mcu, Phf20, Wfs1, Slx4ip,
Mkks, Fkbp8, Letm2, Inip, Zfp654, Cggbp1, Lrrc56, Hras, Nphp4, Kcnab2, Gas2l3, Abhd8, Lix1l, Sephs2, Ttbk2, Gm2007, Npc2, Isca2, Gm4724, Gm2026, Gm14434, Gm14430, Gm14308, 6430548M08Rik, Zfp810,
Amd2, Amd1, E4f1, Mrps17, Cttnbp2nl, Zfp968, Zfp967, Zfp966, Tusc2, Gm6710, Gm14391, Tdrkh, Fbxo48, Rbm15, Golph3l, Slc25a42, Ivns1abp, Ccnl2, Sfxn5, Zfp119b, Hspa8, Zdhhc9, Rbx1, Fbxo8, Cep44,
Mgat4a, Ccdc61, Lman2, Brpf3, Gm14305, Hacl1, Btd, Irs2, 2510002D24Rik, Zfp866, Nxpe3, Zfp963, Zfp868, Atf7, Zranb3, R3hdm1, Ap2a1, Tepsin, Ndufaf8, Pgap2, Nup98, 2610008E11Rik, Fmnl3, Camta1, Prdm11,
Zfyve21, Xrcc3, Sun2, Stip1, AB010352, Dusp10, 1700056E22Rik, Ubxn6, Hdgfl2, Cnnm2, Akap8l, Fmn1, Klhl25, Rogdi, Rtraf, Cebpg, Mafa, Gm14288, Tmem45a, Alg10, Plcg1, Phf5a, Aco2, Zfp930, AU041133,
Fam222b, Zfp973, Elac2, Sap30l, Zfp932, Hs3st3b1, Adrm1, Eif5, Zfp1009, Ypel2, Nova1, 2210418O10Rik, Nufip2, Hemk2, Zfp970, Zfp367, Zfp40, Kansl2, Elavl1, Gdi2, Pfkl, Traf7, Pnn, Abca7, Zfp965,
Srm, Kank3, Gm14295, Scamp2, Kctd7, Jup, Efnb2, Kansl1, Tmco6, Prkd2, Mllt1, Jarid2, Zfp873, Prpf8, Herpud1, Pgk1, Zdhhc24, Actn3, Mief2, Ybx1, Usp22, Atp5f1e, H2az2, Erich1, BC024063,
Gm14296, Ppfibp1, Tfb1m, Cit, Dpy19l3, Abhd17b, 1110059E24Rik, Gm2004, Gpr108, Katnal2, Snx32, Eif4a1, Tmem218, Lsm4, Brsk2, Pdia6, Pcnx3, Map3k11, Tomm40l, Clstn3, Ehbp1, Dnal4, Hdac4, Nck1, Rab5c,
Mthfd1, Sun1, Anp32e, Cetn3, Coq7, Cep131, Apoa2, Zfp157, Crlf3, Ppp6r3, Nap1l4, Zfp281, Uprt, Pacsin2, Grpel1, Tubb4b, Prr13, Bahcc1, Ptma, Cops4, Pradc1, Cct7, Ints3, Tmem60, Phtf2,
Pgd, Smarca2, Tcp1, Mrpl18, Pin1, Zcchc14, Poc1a, Laptm4a, Nemp1, Dyrk1a, Zfp939, Hycc1, Orc2, Slc39a1, Osbpl9, Tmem160, Gm14322, Etv5, Hnrnpa1, Cbx5, Faap24, Hapstr1, Jpt1, Irf8, Alkbh5,
Cish, Tmem9, Prcp, Ddias, Ssbp2, Khdc4, Epb41, Ptpn18, Ubp1, Pskh1, Tle1, Atp6ap1, Usp20, BC005624, Mroh1, Rnf20, Rnf13, Yju2, Hnrnpab, Tedc1, Sertad2, Zmym2, Nrxn2, Cyb5a, Zmym5,
Rbm39, Plekhh2, Tsacc, Cct3, Mex3c, Ankrd11, Spry1, Macrod2, Cox8a, Nono, Arf2, Zfp935, Amer1, Ube2s, Top2a, Gatad2b, Sdc2, Grk6, Cdc25a, Gls, Dcaf11, Ier5l, Tmtc4, Mob3a, Izumo4,
Lmbr1l, Flii, Abcb8, Ube2c, Zfp473, Vrk3, Ercc1, Spsb3, Nubp2, Wdr75, Eea1, Hmgn1, Zfp788, Galnt18, Haus7, Man1a, Nudcd1, Eny2, Umad1, Rpa3, Hmgcs1, Tle6, Luc7l2, Nbr1, Brca1,
Mapre1, Zfp975, Tango2, Zfp934, Otx1, Pls3, Spire1, Tle4, Slc4a7, Mterf2, Crebrf, Rps29, Mboat2, Terf1, Klf5, Fdxr, Mast4, Rab8a, Cactin, Zfp174, Araf, Trappc2l, Galns, Maml1, Pigyl,
Rnf26, Agpat1, Ss18l2, Tcf3, Ephb3, Osbpl3, Gng7, Usp5, Cdca3, Zfp619, Gm5141, Bnip3l, Gm32856, Rccd1, Dzip3, Cip2a, Ano10, Zbtb18, Gid4, Rbm4, Onecut2, Pfn4, Zfp808, Zfp781b, Gm3055,
Rmi1, Rbl2, Hnrnpk, Baz1b, Gm45871, Bend4, Zbtb7a, Mcm7, Ap4m1, Ercc2, Pdzd2, Oaz1, Tmem97, Usf3, Otud5, Ubtd1, Mms19, Asph, Foxk2, Lrrfip1, Copz1, Strn3, Ddx24, Rhob, Ptpn13,
AW146154, Ddx50, Ppp2r1a, Creb3l2, Chpf2, Cdkn1b, Pnkd, Aamp, Mprip, Slc25a28, Tmed5, Ccdc18, Gpr158, Ccdc102a, Zfp945, Atf2, Map3k9, Samtor, Ska2, Prr11, Marchf2, Setd5, Spryd7, Rtn4, Zfp442,
Sh2d3c, Lgmn, Eif5a, Chchd2l2, Pbx3, Exoc1, Lcorl, Actn1, Tbc1d10a, Hspa1b, Hinfp, Fam76b, Cep57, Zfp820, Sin3a, Alkbh7, Cgrrf1, Triqk, Golim4, Stard3nl, Nnt, Foxo3, Trim9, Pcx, Eif4g2,
Atp6ap2, Id2, Med7, Zfp1006, Hnrnpa0, Gbe1, Akap5, Sdhaf1, Whamm, Got1, Rspry1, Psme3ip1, Ttc1, Ssr4, Idh3g, Piezo2, Ficd, Cdk5r2, Ccdc8, Ddx20, Mecp2, Arhgef1, Ppp1r3f, Asmt, Msh5,
Rsbn1l, Tpp2, Pou2f1, Hook1, Maf, Ypel5, Ercc6l2, Proser3, Hspb6, Tbx18, Ing1, Mrpl34, Tmem135, Sall1, Cers6, Fzd4, Kat7, Ppp2r5e, Anks3, Dnaaf8, Setd4, Azin1, Zfp951, Fam76a, Zfp1001,
Ssbp3, Tmx2, Med19, Pygb, Akap13, Pcmtd1, Vps35, Orc6, Mdc1, Kcnh2, Stil, Uap1, Polr3f, Dzank1, Gle1, Chst2, LTO1, Dtx4, Rbm46, Mapk7, Kmt5a, Khdrbs2, Tprg1l, Gna11, Sec16a,
Podxl2, Inpp5a, Tnrc18, Septin9, Zfp937, Mxd4, Lamtor4, Srsf4, Nadk2, Oxr1, Pgp, Mre11a, Ankrd49, Kbtbd3, Aasdhppt, Zfp1007, Tesk2, Zfp995, Zfp101, Hsdl2, Chchd5, Rnf4, Tmem120b, Dhcr7, Lmo4,
Specc1, Stat3, Zfp91, Lpxn, Trib2, Gls2, Rfx3, Rhpn1, Add1, Zfp976, Sufu, Cbx8, Srebf2, Zfp446, Gm36298, Depp1, Polr1d, Lnx2, Tmem126b, Swi5, Golga2, Yars1, S100pbp, Kat5, Pcdh10,
D5Ertd579e, Tmem161a, Vapa, Snx25, Gramd2b, Mef2d, Psmd8, Yju2b, Zfp1008, Pknox2, 2010315B03Rik, Nsun6, Sec22a, Tspan4, Polr2l, Sp4, Smpd1, Oip5, Nusap1, Ctdspl, Miga2, Ipo13, Dhx35, Eci1, Slc25a32,
Dcaf13, Disp1, Zfp655, Meis2, Suv39h1, Mbnl1, Pimreg, Rell1, Nmt1, Wdr7, Stpg1, Oasl1, Cox5b, Pcyox1l, Wdcp, Per3, Pms2, Aimp2, Hpcal4, Tspyl1, Tsen54, Elf2, Caskin2, Zfp160, Ncam1,
Rapsn, Pdcl3, Mrpl33, Cdh15, Chchd2, Chmp1b, Nol4, Dynll1, Usp49, Aip, Sfxn3, Pdzd7, Wbp1l, Zdhhc5, Tbc1d17, Akt1s1, Mapk9, Ect2, Lin37, Brpf1, Prmt3, Ruvbl1, Pramel12, Znrf2, Borcs6,
Rps6ka5, Smoc1, 3300002I08Rik, Fyn, Egf, Adipor1, Zbtb45, Pax9, Meis1, Sspn, Zfp825, Mbd4, Ift122, Rsph4a, Osbpl8, Nubp1, Stxbp5, Six2, Ankrd10, Epha4, Wdpcp, Mdh1, Ccng1, Ing3, Mtor,
Plaa, Gna12, Anapc15, Mbnl2, Paip2b, Gm3325, Tnfrsf19, Nktr, Ttll11, Cachd1, Rnf185, Adnp2, Strip1, Hmox1, Gabarapl2, Upf2, Muc1, Stox1, Cnot6l, Itfg2, Tgfbrap1, AI597479, Gfpt1, Rita1, Ddx54,
Vbp1, Mydgf, Zfp36l1, Utp6, Fam161a, Tulp4, Trim55, Hmbs, Anapc5, Wasf2, Fimp1, Txndc11, Frem2, Abtb1, Arhgef9, Cd320, Alpk1, Akr1e1, Asb1, Vamp9, Rpusd1, Chtf18, Hsd17b12, Dtwd2, Iqgap1
